Regulator: TRIM28 (tripartite motif containing 28)
Species: Homo sapiens
Database: RegNetwork

Targets (109):
ABL1, ADH6, AIF1L, ANKRD30BL, ARHGEF10L, ASPSCR1, BCR, CBX1, CBX3, CBX5, CCDC116, CCDC71L, CD7, CEBPB, CHAF1A, CHD3, COMT, CRKL, CXCL16, E2F3, E2F4, ESR1, FABP3, FANK1, FRG1BP,
GGTLC2, GLTPD2, GPC5, GPC6, H2AC11, H2AC7, H2BC11, H2BC7, H3C4, H4C9, HIRA, HP, ID1, ID3, IMMP2L, IRF2BP2, KRABD3, LINC00910, LOC400710, MAPK1, MAPRE2, MKLN1, MRPL40, MTTP, NALF1,
NBPF1, NOTUM, NR3C1, NUP214, PCDH9, PCMT1, PDE4DIP, PI4KA, PIK3CB, PPIL2, PRAME, PRAME-AS, PRKAR2B, RAB36, RBAKDN, RBM33, RCC1, ROCK1P1, RSPH14, SDF2L1, SEC22B, SERTAD2, SETDB1, SNAP29, SNHG3,
SP5, SPG7, ST20, TATDN2, TESC, TLE4, TM4SF5, TOP3B, TRIM24, TRIM28, TTR, TXNRD2, VIM, YDJC, YPEL1, ZNF10, ZNF197, ZNF263, ZNF274, ZNF280A, ZNF280B, ZNF300, ZNF354A, ZNF382, ZNF436,
ZNF436-AS1, ZNF501, ZNF572, ZNF595, ZNF689, ZNF718, ZNF74, ZNF792, ZSCAN31
